Urinary tract obstruction
Homo sapiens, DisGeNET, all sources

UMLS: C0178879
Class: Disease or Syndrome

Score 0.1 to 0.3 (1):
- ADAMTS1 (ADAM metallopeptidase with thrombospondin type 1 motif 1)

Score below 0.1, mostly text-mined (26):
- ACE (angiotensin I converting enzyme)
- AQP2 (aquaporin 2)
- B2M (beta-2-microglobulin)
- REN (renin)
- BNC2 (basonuclin zinc finger protein 2)
- APRT (adenine phosphoribosyltransferase)
- CD40 (CD40 molecule)
- HBEGF (heparin binding EGF like growth factor)
- EMX2 (empty spiracles homeobox 2)
- FOXO3 (forkhead box O3)
- ICAM1 (intercellular adhesion molecule 1)
- KNG1 (kininogen 1)
- LCN2 (lipocalin 2)
- MFAP1 (microfibril associated protein 1)
- MMP3 (matrix metallopeptidase 3)
- MMP8 (matrix metallopeptidase 8)
- OSM (oncostatin M)
- PAX2 (paired box 2)
- PCNT (pericentrin)
- PLEC (plectin)
- SRD5A2 (steroid 5 alpha-reductase 2)
- HNF1B (HNF1 homeobox B)
- VEGFA (vascular endothelial growth factor A)
- KLK4 (kallikrein related peptidase 4)
- TSHZ3 (teashirt zinc finger homeobox 3)
- CD24 (CD24 molecule)
